Organism: Mus musculus
Source: Rat Genome Database Pathway Ontology annotations
Evidence codes: IEA electronic annotation; IMP mutant phenotype

Genes annotated directly (1):
- Alox15 (arachidonate 15-lipoxygenase): IMP PMID:17940120

Genes annotated directly: IEA from KEGG (58):
- H2-D1 (histocompatibility 2, D region locus 1)
- Fas (Fas cell surface death receptor)
- H2-Oa (histocompatibility 2, O region alpha locus)
- H2-M10.4 (histocompatibility 2, M region locus 10.4)
- Il12b (interleukin 12b)
- H2-M1 (histocompatibility 2, M region locus 1)
- H2-Q1 (histocompatibility 2, Q region locus 1)
- Hspd1 (heat shock protein 1 (chaperonin))
- H2-M2 (histocompatibility 2, M region locus 2)
- H2-M10.6 (histocompatibility 2, M region locus 10.6)
- Tnf (tumor necrosis factor)
- H2-DMb1 (histocompatibility 2, class II, locus Mb1)
- Ins2 (insulin II)
- H2-Q8 (histocompatibility 2, Q region locus 8)
- H2-Ea (histocompatibility 2, class II antigen E alpha)
- H2-Q7 (histocompatibility 2, Q region locus 7)
- Cpe (carboxypeptidase E)
- H2-Aa (histocompatibility 2, class II antigen A, alpha)
- H2-M3 (histocompatibility 2, M region locus 3)
- H2-Q6 (histocompatibility 2, Q region locus 6)
- Fasl (Fas ligand)
- H2-T23 (histocompatibility 2, T region locus 23)
- H2-K1 (histocompatibility 2, K1, K region)
- H2-Ab1 (histocompatibility 2, class II antigen A, beta 1)
- Il1b (interleukin 1 beta)
- Gad1 (glutamate decarboxylase 1)
- Gzmb (granzyme B)
- Cd86 (CD86 antigen)
- H2-T13 (histocompatibility 2, T region locus 13)
- Gad2 (glutamic acid decarboxylase 2)
- H2-Ob (histocompatibility 2, O region beta locus)
- H2-M10.1 (histocompatibility 2, M region locus 10.1)
- Cd28 (CD28 antigen)
- H2-T22 (histocompatibility 2, T region locus 22)
- Ins1 (insulin I)
- Il1a (interleukin 1 alpha)
- Ptprn2 (protein tyrosine phosphatase receptor type N polypeptide 2)
- H2-T24 (histocompatibility 2, T region locus 24)
- H2-T3 (histocompatibility 2, T region locus 3)
- Ifng (interferon gamma)
- H2-M9 (histocompatibility 2, M region locus 9)
- Lta (lymphotoxin A)
- H2-M10.5 (histocompatibility 2, M region locus 10.5)
- Il12a (interleukin 12a)
- H2-M11 (histocompatibility 2, M region locus 11)
- Prf1 (perforin 1 (pore forming protein))
- Il2 (interleukin 2)
- H2-T10 (histocompatibility 2, T region locus 10)
- Ptprn (protein tyrosine phosphatase receptor type N)
- H2-M10.2 (histocompatibility 2, M region locus 10.2)
- Cd80 (CD80 antigen)
- H2-Q10 (histocompatibility 2, Q region locus 10)
- H2-Eb1 (histocompatibility 2, class II antigen E beta)
- H2-DMb2 (histocompatibility 2, class II, locus Mb2)
- H2-M10.3 (histocompatibility 2, M region locus 10.3)
- H2-DMa (histocompatibility 2, class II, locus DMa)
- Ica1 (islet cell autoantigen 1)
- H2-Q2 (histocompatibility 2, Q region locus 2)

Pathway: type 1 diabetes mellitus pathway
Diabetes mellitus is characterized by abnormally high levels of glucose in the blood. Hereditary and environmental factors are likely contributors but the exact mechanisms are not well understood. The type 1 diabetes mellitus pathway involves alterations in immune response pathways resulting in destruction of the insulin-producing beta cells.
Identifier: PW:0000239
Synonyms: IDDM pathway; insulin-dependent diabetes mellitus pathway
Parent terms: is a diabetes mellitus pathway; is a immune system disease pathway
